glutamate 5-kinase activity
Xenopus laevis, Gene Ontology annotations

Catalysis of the reaction: L-glutamate + ATP = L-glutamyl 5-phosphate + ADP + H+.

Identifier: GO:0004349
Parent terms: is a phosphotransferase activity, carboxyl group as acceptor; is a amino acid kinase activity
Aspect: molecular function
Evidence codes: IEA electronic annotation

Genes annotated directly (1):
- aldh18a1.L (aldehyde dehydrogenase 18 family member A1 L homeolog): enables, IEA
